Organism: Danio rerio
Source: Gene Ontology annotations
Aspect: biological process
Evidence codes: IBA biological aspect of ancestor; IEA electronic annotation; ISS sequence or structural similarity

Genes annotated directly (7):
- abraxas1 (abraxas 1, BRCA1 A complex subunit): involved in, ISS
- actl6a (actin like 6A): involved in, IEA
- babam1 (BRISC and BRCA1 A complex member 1): involved in, IEA; ISS
- babam2 (BRISC and BRCA1 A complex member 2): involved in, ISS
- rnf168 (ring finger protein 168): involved in, ISS; IEA
- rnf8 (ring finger protein 8, E3 ubiquitin protein ligase): involved in, ISS; IEA
- uimc1 (ubiquitin interaction motif containing 1): involved in, IBA

Further genes annotated to more specific terms (12):
actr2a, actr2b, fam168a, hdgfl2, kmt5b, mrnip, pias4a, skp2, slf1, spire1a, spire2, wdr48b

GO term: positive regulation of DNA repair
Any process that activates or increases the frequency, rate or extent of DNA repair.
Identifier: GO:0045739
Synonyms: up regulation of DNA repair; up-regulation of DNA repair; upregulation of DNA repair
Parent terms: is a regulation of DNA repair; is a positive regulation of response to stimulus; is a positive regulation of DNA metabolic process
Regulates: positively regulates DNA repair
Child terms with annotated genes: positive regulation of base-excision repair (1); positive regulation of double-strand break repair (12)
